Organism: Rattus norvegicus
Source: Gene Ontology annotations
Aspect: molecular function
Evidence codes: IEA electronic annotation; ISO sequence orthology

Genes annotated directly (3):
- Nedd4 (NEDD4 E3 ubiquitin protein ligase): enables, ISO
- Fbxw7 (F-box and WD repeat domain containing 7): enables, IEA; ISO
- Pin1 (peptidylprolyl cis/trans isomerase, NIMA-interacting 1): enables, ISO

GO term: phosphothreonine residue binding
Binding to a phosphorylated threonine residue within a protein.
Identifier: GO:0050816
Parent terms: is a protein phosphorylated amino acid binding
